Organism: Homo sapiens
Source: MSigDB 2026.2.Hs, WikiPathways

Members (95):
IL12B TOLLIP TAB3 IFNAR2 MAP2K6 IL6 IRAK4 MAPK10 TLR4 TLR6 IL1B IFNA6 IFNAR1 MAP2K1 TICAM1 IFNA2 TICAM2 TIRAP MAPK11 IFNA4 NFKB1 FOS MYD88 CXCL10 IFNA13
IFNB1 RIPK1 IRF3 STAT1 MAPK8 IFNA8 CASP8 TNF FADD IKBKB LBP TRAF6 IFNA7 IFNA14 NFKBIB IFNA5 IKBKG CCL3 IFNA21 MAP2K4 IFNA16 CXCL8 MAPK12 IRAK1 TLR3
CCL4 RELA AKT2 CXCL11 MAP3K8 MAPK3 CD14 TAB2 TLR2 LY96 SPP1 TRAF3 AKT3 MAPK14 CHUK IL12A IFNA17 TLR5 IFNA1 NFKBIA IRF7 TLR7 CD86 MAPK1 IKBKE
TLR8 MAPK13 TAB1 CXCL9 MAP3K7 IRF5 AKT1 CD80 MAP2K3 TBK1 TLR1 JUN CCL5 IFNA10 MAP2K2 MAP2K7 CD40 TLR9 MAPK9 RAC1

Set: WP_TOLL_LIKE_RECEPTOR_SIGNALING
Toll like receptor signaling
Exact source: WP75
